Compound: estradiol benzoate
Species: Homo sapiens
Database: DSigDB
Evidence: ChEMBL activity

Targets (1):
- ATM (ATM serine/threonine kinase): Potency 17782.8 nM
